# type 1 orexin receptor binding

Organism: Macaca mulatta
Source: Gene Ontology annotations
Aspect: molecular function
Evidence codes: IBA biological aspect of ancestor

Binding to a type 1 orexin receptor.

Genes annotated directly (1):
- HCRT (hypocretin neuropeptide precursor): enables, IBA

Identifier: GO:0031771
Synonyms: OX1 orexin receptor binding; type 1 hypocretin receptor binding
Parent terms: is a orexin receptor binding
